Organism: Homo sapiens
Source: Harmonizome dataset GeneRIF Biological Term Annotations
Set type: biological term
Association: gene-biological term associations from literature-supported statements describing functions of genes
Measurement: association by literature curation

Genes (8):
EVC2 EVC FGFR2 TGFB1 VEGFA UGDH SNAI2 TBX3

Gene set: cushion
